secondary cell septum biogenesis
Candida dubliniensis CD36, Gene Ontology annotations

A cellular process that results in the biosynthesis of constituent macromolecules, assembly, and arrangement of constituent parts of a secondary cell septum following nuclear division.

Identifier: GO:1990344
Parent terms: is a cellular component biogenesis; is a mitotic cytokinetic process; part of mitotic division septum assembly
Aspect: biological process
Evidence codes: IEA electronic annotation

Genes annotated directly (1):
- GSC1 (1,3-beta-glucan synthase): acts upstream of or within, IEA
